Organism: Homo sapiens
Source: Harmonizome dataset CTD Gene-Disease Associations
Set type: disease
Association: gene-disease associations by manual literature curation
Measurement: association by literature curation

Genes (12):
CASP3, CDK1, BAX, BCL2, VDR, BCL2L1, IL6, MT2A, CASP8, PARP1, SRGN, TNFSF10

Set: Leukemia, Myelomonocytic, Chronic
Link: http://ctdbase.org/detail.go?type=disease&acc=MESH:D015477
